Organism: Homo sapiens
Source: ChEA3 tissue library, breast
Content: genes co-expressed with the factor in samples of this tissue

Co-expressed genes (300):
CD79B, GRAP, TBC1D10C, TMC8, RASGRP2, CD19, RASAL3, PARVG, FCER2, JAK3, CD52, TRAF3IP3, LIMD2, CD22, NAPSB, CLEC4G, CORO1A, STAP1, DOK3, CD27, CCDC88B, CCL21, CD79A, FCRL1, SASH3,
CD72, PTPRCAP, IL16, BLK, FCRLA, TBC1D27P, HLA-DOB, SEPTIN1, LY86, TCL1A, NCF1C, NCF4, LTB, NIBAN3, CD6, MS4A1, ARHGAP45, PLCB2, MYO1G, SIRPG, FAM78A, CR2, FAM30C, PVRIG, PTPN6,
CCL19, IGFLR1, CD37, C11orf21, FCMR, HLA-DMA, TNFRSF13C, CYTH4, SNX20, CD1C, PCED1B, ADAM28, SHISA8, GPSM3, PTPN7, PTGDS, CLEC2D, CARD8, KRT72, ITGAL, CD53, MAP4K1, ABTB1, HVCN1, HLA-DRB4,
WIPF1, TIPE2, NCR3, ARHGAP4, LAT2, VPREB3, MFNG, MAP4K2, SELL, CARMIL2, TRAC, ICAM2, FLI1, RIPOR2, GAPT, GIMAP5, NLRC3, FERMT3, PRKCB, PIK3CD, CD74, ARHGEF1, CARD11, PLEKHO1, AP000347.4,
ZAP70, PRAMENP, CPNE5, TLR10, BTK, IL10RA, GAB3, ARHGDIB, KCNAB2, ALOX5, ARHGAP30, PIM2, DUSP22, AKNA, STAB2, ACAP1, RCSD1, TNFRSF13B, FMNL1, HLA-DOA, APOBEC3D, MYO1F, CSF2RB, POU2F2, GIMAP7,
IRAG2, DOK2, SAP25, C16orf54, SH2D3C, NLRC5, RASSF2, MEF2C, PAX5, LCP2, MEI1, DENND1C, IGHD, CHKB, HLA-DMB, SEMA4D, HLA-E, PATL2, BANK1, LAIR1, NCKAP1L, GSAP, NLRP1, N4BP2L1, AMT,
USP20, CETP, POPDC2, FCRL2, DPEP2, HLA-DQB1, CD84, HEXD, TNFRSF25, P2RX5, IRF8, CYBC1, PLA2G4B, C1orf162, LAT, RUBCNL, LAPTM5, LGALS9, LILRB1, TRAJ45, CERKL, ABCA7, TSPAN33, FYB1, PTPN18,
ITGAX, SP140, TRAF1, ARMH1, GZMM, FLT3LG, AGER, POU6F1, VAV1, GP1BB, APBB1IP, SEPTIN6, LDLRAP1, RP11-521F1.1, GMFG, LST1, GPR18, TESPA1, GNG7, CLEC17A, LL22NC03-88E1.18, PLEK, BIN2, CCT6A3P, TMC6,
PTPRC, DOCK8, SHFL, TREX1, CD1E, WHAMMP3, HHEX, FCER1G, ITGB2, TNFAIP8, TBXAS1, TMEM204, WASHC1, FCRL3, RNASET2, INPP5D, ELMO1, MTMR9LP, MARCHF2, FCAMR, MICAL1, KLHL6, P2RX1, VAMP5, MTERF4,
PRR29, KEL, ESAM, ERICH1, EGFL7, TPST2, LSP1, ZNF266, WDFY4, DENND3, APOBEC3G, DOK1, RNF166, VILL, APOL3, FES, THEMIS2, ADA2, PBXIP1, CBLN3, LIME1, CD3E, HLA-F, IL11RA, RABGAP1L,
TFEB, SIPA1, CXCR5, DERL3, RASA3, CALHM6, MYCT1, SPI1, TMEM86B, GMIP, PIK3AP1, ANXA2R, TAL1, SLC9A9, IKZF1, IKZF3, ICAM3, CD40LG, TRAPPC2, LPAR5, CELF2, PKIG, SCML4, IRAK4, CYTIP,
SELPLG, AC208162.1, AC225828.1, AC254847.1, STX7, FAM30B, AC245100.1, HLA-DPA1, ZC3H12D, STK17B, GRAP2, USP4, PLEKHO2, LINGO3, GIMAP4, HCST, CD96, CD28, CCDC152, MAPRE2, MFSD2B, HLA-DRB1, NCF1B, GNG8, IGLVI-70

Transcription factor: LYL1 (LYL1 basic helix-loop-helix family member)
